Monocyte, Heart
Homo sapiens, CellMarker 2.0

Cell Ontology: CL:0000576
Papers: Single-cell RNA-sequencing reveals profound changes in circulating immune cell in patients with heart failure. Cardiovascular research 2020 (PMID 32311026) | Cells of the adult human heart. Nature 2020 (PMID 32971526) | Uncovering the molecular identity of cardiosphere-derived cells (CDCs) by single-cell RNA sequencing. Basic research in cardiology 2022 (PMID 35258704)
Tissue: Heart
Condition: normal

Marker genes (6):
- S100A8 (S100 calcium binding protein A8): experiment (PMID 32971526)
- CD14 (CD14 molecule): experiment (PMID 32311026)
- MRC1 (mannose receptor C-type 1): experiment (PMID 35258704)
- CEBPB (CCAAT enhancer binding protein beta): experiment (PMID 32971526)
- FCGR3A (Fc gamma receptor IIIa): experiment (PMID 32311026)
- PECAM1 (platelet and endothelial cell adhesion molecule 1): reported as CD31; experiment (PMID 32311026)
